Organism: Danio rerio
Source: Alliance of Genome Resources disease annotations
Evidence codes: IEA electronic annotation; TAS traceable author statement

Associated genes (11):
- chrm3a (cholinergic receptor, muscarinic 3a): implicated via orthology, IEA based on Chrm3 (Mmu)
- myl9a (myosin, light chain 9a, regulatory): implicated via orthology, IEA based on MYL9 (Hsa)
- lmod1b (leiomodin 1b (smooth muscle)): implicated via orthology, IEA based on LMOD1 (Hsa), Lmod1 (Mmu)
- myl9b (myosin, light chain 9b, regulatory): implicated via orthology, IEA based on MYL9 (Hsa)
- mylka (myosin, light chain kinase a): implicated via orthology, IEA based on MYLK (Hsa)
- chrm3b (cholinergic receptor, muscarinic 3b): implicated via orthology, IEA based on Chrm3 (Mmu)
- acta2 (actin alpha 2, smooth muscle): implicated via orthology, IEA based on ACTG2 (Hsa), Actg2 (Mmu)
- myh11a (myosin, heavy chain 11a, smooth muscle): implicated via orthology, IEA based on MYH11 (Hsa) | implicated, TAS (m498) PMID:26893369; TAS (p319) PMID:26893369
- mylkb (myosin light chain kinase b): implicated via orthology, IEA based on MYLK (Hsa)
- lmod1a (leiomodin 1a (smooth muscle)): implicated, TAS (zf4022) PMID:39143337 | implicated via orthology, IEA based on LMOD1 (Hsa), Lmod1 (Mmu)
- myh11b (myosin, heavy chain 11b, smooth muscle): implicated via orthology, IEA based on MYH11 (Hsa)

Disease: megacystis-microcolon-intestinal hypoperistalsis syndrome
A syndrome that is characterized by marked dilatation of the bladder and microcolon and decreased intestinal peristalsis.
Identifier: DOID:0060610
Synonyms: Berdon syndrome; idiopathic intestinal pseudoobstruction; infantile visceral myopathy; megacystis-microcolon-intestinal hypoperistalsis syndrome, MMIH; megaduodenum and/or megacystis; MMIH
Parent terms: is a intestinal pseudo-obstruction; is a syndrome; is a Familial Visceral Myopathy; is a Multiple Abnormalities
